# ATP-dependent DNA damage sensor activity

Organism: Pseudomonas aeruginosa PAO1
Source: Gene Ontology annotations
Aspect: molecular function
Evidence codes: IEA electronic annotation

A molecule that recognises toxic DNA structures, and initiates a signaling response, driven by ATP hydrolysis.

Genes annotated directly: enables, IEA (4):
mutL, mutS, radA, recA

Identifier: GO:0140664
Synonyms: ATP-dependent DNA damage sensing activity
Parent terms: is a ATP-dependent activity, acting on DNA; is a DNA damage sensor activity
